Organism: Homo sapiens
Source: Enrichr library BioPlex 2017
Set type: proteins that physically interact with the named protein or belong to its complex
Resource: http://bioplex.hms.harvard.edu/

Genes (13):
TBC1D9 BPNT1 SIGLECL1 ALDH3A2 FZD10 MYO1D SPINT2 DKKL1 PIP4P1 TAFAZZIN LANCL1 TMEM108 ADORA3

Gene set: TBC1D9B
